Disease: autosomal recessive intellectual developmental disorder 50
Species: Rattus norvegicus
Database: Alliance of Genome Resources disease annotations
Description: An autosomal recessive intellectual developmental disorder that has material basis in homozygous mutation in the EDC3 gene on chromosome 15q24.
Identifier: DOID:0081213
Synonyms: EDC3-RELATED CONDITION; INTELLECTUAL DISABILITY, AUTOSOMAL RECESSIVE 50; Mental Retardation, Autosomal Recessive 50; MRT50
Parent terms: is a autosomal recessive intellectual developmental disorder
Evidence codes: IEA electronic annotation

Associated genes (1):
- Edc3 (enhancer of mRNA decapping 3): implicated via orthology, IEA based on EDC3 (Hsa)
